Organism: Homo sapiens
Source: Probes & Drugs

Targets (4):
- CTRC (chymotrypsin C): biochemical pActivity 6.62
- ELANE (elastase, neutrophil expressed): biochemical pActivity 7.19
- F2 (coagulation factor II, thrombin): biochemical pActivity 4.92
- PLAU (plasminogen activator, urokinase): biochemical pActivity 5.89

Compound: PD178073
